Organism: Danio rerio
Source: Gene Ontology annotations
Aspect: biological process
Evidence codes: ISS sequence or structural similarity

Genes annotated directly (1):
- nxnl1 (nucleoredoxin like 1): involved in, ISS

GO term: response to photooxidative stress
Any process that results in a change in state or activity of a cell or organism (in terms of movement, secretion, enzyme production, gene expression, etc.) as the result of a photooxidative stress, the light-dependent generation of active oxygen species. The process begins with detection of the stimulus and ends with a change in state or activity or the cell or organism.
Identifier: GO:0080183
Parent terms: is a response to oxidative stress
